SCMH1 (Scm polycomb group protein homolog 1)
Homo sapiens, ChEA3 tissue library, upper GI

Content: genes co-expressed with the factor in samples of this tissue

Co-expressed genes (300):
ARRDC4, PLCL1, LAMB2, SORBS1, PALLD, TLN1, ALKBH5, PPP1R12B, CSRP1, SYNPO2, FLNA, PGM5, AL590762.7, PRUNE2, IRAG1, EIF3KP2, RPL5P2, ITGB3, MTCO2P20, RP11-524C21.1, RP11-263K19.8, RP3-419C19.2, DPPA3, AC015922.5, AC073900.4,
AC013264.1, ADCY5, TNS1, MYH11, ITGA7, CALD1, KANK2, DAAM2, CNN1, RP11-685B14.3, FLNC, TMEM252, FOXA3, ASTE1, TACC1, LPP, NIBAN1, ERRFI1, C7, JPH2, PLIN4, SVIL, CUX1, ADORA3, HSPG2,
AC013461.1, ALDH1B1, MAP4, TIMP3, MAOA, SBDSP1, NRP2, ANKS1A, LTBP1, CACNA1H, CCDC69, IMPG2, RP11-497H16.8, TAGLN, NTN1, CLIC4, PCDHGA4, TMEM94, AHNAK, RP11-47G11.2, ARHGEF17, GPD1L, MYO1C, GSN, TMEM47,
JADE2, CCL8, ANTXR2, NFE2L1, LRRTM3, ZBTB47, CNTNAP3P2, CABLES2, RP11-41L14.1, EHBP1L1, LRP1, TMEM245, SMTN, PARVA, ITGA9, SFRP5, CBX7, KIF1C, MYOC, HNRNPA1P14, FYCO1, ERFE, RP11-958N24.1, RP11-114M1.3, TEX2,
LAMC1, HIPK3, RYR2, PBXIP1, PYGB, CAVIN1, IKBKG, PEBP4, MBNL1, HCRTR1, ITGA1, AMOTL2, ITGA5, ZNF460, ESYT2, BCL2L13, ITGB1, GUCD1, MCAM, GPX3, MAMDC2, ALPK3, RASSF3, ANXA6, TPM2,
TLNRD1, GLI1, GYS1, FKBP5, RPL7L1P9, SSTR1, ATP2B4, PIP5K1C, MYLK, HCFC1, AOC3, COL12A1, DMPK, C1orf74, SLC35D2, STAG3L1, ACTN1, HMCN1, COL4A6, AC004945.1, VPS13A, PRPF8, COL4A2, TXNIP, FAT1,
NBL1, TNXB, KCND3, ITPR1, C5, CARD9, NID1, AGL, MYRIP, ATXN1L, OSGIN2, LDB1, PDE5A, ATP5PBP5, PER1, UBR4, CTB-133G6.1, STON1, KCNQ4, RP11-1212A22.1, ZNF106, EIF2AK3, KCNMA1, MACF1, PKD1,
SLC39A13, MYZAP, RPTOR, ATP8A2P2, VCL, ANKRD27, OGDH, FHL1, ENAH, TSPAN15, SYPL2, MEIS3P2, MEPCE, SPTBN1, ITGAV, IGHV3-73, PSMD10P2, AC004076.9, KCTD13, KHNYN, CHRDL1, RNF148, CSDE1, RP11-463D19.2, SOD3,
JAK1, RP11-545A16.3, ARHGEF11, C3, ANTXR1, ZHX3, CTD-2010I16.1, ASB2, UBE2CP3, ZCCHC3, NACC2, ARHGAP5, RP11-667F9.1, HLF, TRIM8, HTR2B, GBA2, USP9X, C4A, PALM2AKAP2, AC108059.1, CRISPLD2, RP11-170N16.2, FBXW5, RP13-36G14.3,
CHST15, SLMAP, CTDSP2, MBNL2, NPFFR2, C1GALT1C1L, RHBDF1, GABRA5, TEF, CORT, PRKAG2, AKAP13, GAS6, NCS1, ONECUT1, RP11-835E18.4, PTPRS, RP11-730A19.9, HUWE1, SPTAN1, SLC66A3, RPL36AP43, PCNX3, HSPB7, IL6ST,
RPL7P38, NT5DC3, SYDE2, DYNC1H1, EPHA7, PKN1, RANP4, KLF9, TPM1, ARID5A, SPECC1L, CTD-2540L5.9, NOTCH2, AC004381.6, DOCK11, NKD1, ABCC1, MGAT5, RASL12, GLUL, SKI, UQCRFS1P1, RPL7AP28, REXO4, ANO6,
PLEKHM2, ASB5, PCNT, ATP8B2, TEAD1, YBX1P3, PKN3, ABC13-48559800H2.1, SMARCD2, RP11-560I19.2, RP11-379F4.1, DVL3, INTS4, PRRC2A, ASAP2, OBI1, TMPRSS6, MFN2, TMTC1, S1PR1, RAPGEF1, PDILT, PEA15, CENPS-CORT, ZC3H4
